mantle cell lymphoma
Caenorhabditis elegans, Alliance of Genome Resources disease annotations

A B-cell lymphocytic neoplasm due to CD5 positive antigen-naive pregerminal center B-cell within the mantle zone that surrounds normal germinal center follicles.

Identifier: DOID:0050746
Synonyms: Centrocytic Small-Cell Lymphoma; centrocytic small-cell lymphomas; Diffuse Lymphocytic Lymphoma, Poorly Differentiated; Lymphoma, Lymphocytic, Diffuse, Intermediate Differentiated; Lymphoma, Lymphocytic, Intermediate; Mantle-Cell Lymphomas
Parent terms: is a B-cell lymphoma
Evidence codes: IEA electronic annotation

Associated genes (1):
- cyd-1 (G1/S-specific cyclin-D): marker via orthology, IEA based on CCND1 (Hsa) | implicated via orthology, IEA based on Ccnd2 (Mmu)
